GO term: negative regulation of potassium ion transport
Species: Canis lupus familiaris
Database: Gene Ontology annotations
Description: Any process that stops, prevents, or reduces the frequency, rate or extent of the directed movement of potassium ions (K+) into, out of or within a cell, or between cells, by means of some agent such as a transporter or pore.
Identifier: GO:0043267
Synonyms: down regulation of potassium ion transport; down-regulation of potassium ion transport; downregulation of potassium ion transport; negative regulation of K+ transport; negative regulation of potassium transport
Parent terms: is a regulation of potassium ion transport; is a negative regulation of monoatomic ion transport
Regulates: negatively regulates potassium ion transport
Child terms with annotated genes: negative regulation of potassium ion transmembrane transport (6)
Aspect: biological process
Evidence codes: IEA electronic annotation

Genes annotated directly (3):
- PTK2B (protein tyrosine kinase 2 beta): involved in, IEA
- ACTN2 (actinin alpha 2): involved in, IEA
- CASQ2 (calsequestrin 2): involved in, IEA

Further genes annotated to more specific terms (6):
- NEDD4 (NEDD4 E3 ubiquitin protein ligase)
- KCNH2 (potassium voltage-gated channel subfamily H member 2)
- KCNE5 (potassium voltage-gated channel subfamily E regulatory subunit 5)
- NEDD4L (NEDD4 like E3 ubiquitin protein ligase)
- CAV1 (caveolin 1)
- KCNE3 (potassium voltage-gated channel subfamily E regulatory subunit 3)
